GSK1653537A
Homo sapiens, Probes & Drugs

Targets (5):
- PIK3CD (phosphatidylinositol-4,5-bisphosphate 3-kinase catalytic subunit delta): inhibitor; biochemical pActivity 6.84
- BUB1 (BUB1 mitotic checkpoint serine/threonine kinase): inhibitor; biochemical pActivity 5.77
- MAPK11 (mitogen-activated protein kinase 11): inhibitor; biochemical pActivity 6.08
- MAPK14 (mitogen-activated protein kinase 14): inhibitor; biochemical pActivity 6.63
- MAPKAPK2 (MAPK activated protein kinase 2): inhibitor; biochemical pActivity 6.24
